Organism: Schizosaccharomyces pombe
Source: PomBase single-locus phenotype annotations

Genes whose perturbation gives this phenotype (2):
- clp1 (Cdc14 family protein phosphatase Clp1): clp1delta (deletion, Western blot assay) PMID:15128870
- ctp1 (CtIP family endonuclease): ctp1delta (deletion, Western blot assay) PMID:21098122

Further genes annotated to more specific terms (1):
- swi1 (replication fork protection complex subunit Swi1)

Phenotype: increased protein phosphorylation during mitotic G2 phase
A cellular process phenotype observed in the vegetative growth phase of the life cycle in which the phosphorylation of one or more specific proteins, or of specific protein sites, occurs to a greater extent than normal during G2 phase of the mitotic cell cycle.
Identifier: FYPO:0004112
Synonyms: increased protein phosphorylation during mitotic G2 phase during vegetative growth; increased protein phosphorylation during mitotic G2-phase; increased protein/peptide phosphorylation during mitotic G2 phase
Parent terms: is a increased protein phosphorylation during vegetative growth
Child terms with annotated genes: increased histone H2A phosphorylation at rDNA during mitotic G2 phase (1)
